# regulation of muscle filament sliding

Organism: Mus musculus
Source: Gene Ontology annotations
Aspect: biological process
Evidence codes: IEA electronic annotation; ISO sequence orthology

Any process that modulates the frequency, rate or extent of muscle filament sliding.

Genes annotated directly (1):
- Mylk2 (myosin, light polypeptide kinase 2, skeletal muscle): involved in, IEA; ISO

Further genes annotated to more specific terms (3):
Dbn1, Tnnt2, Tnnc1

Identifier: GO:0032971
Parent terms: is a regulation of muscle contraction; is a regulation of intracellular transport; is a regulation of actin filament-based movement
Regulates: regulates muscle filament sliding
Child terms with annotated genes: regulation of muscle filament sliding speed (2); negative regulation of muscle filament sliding (1)
